Organism: Homo sapiens
Source: Harmonizome dataset PFOCR Pathway Figure Associations 2024
Set type: pathway
Association: protein-pathway associations extracted from figures in published literature
Measurement: association by literature curation

Genes (8):
KEAP1, NFATC1, ACP5, GSR, FOS, CTSK, CAT, TRAF6

Set: PMC10922197__F9
Mechanism by which NBP inhibits osteoclastogenesis is demonstrated (Pathway Figure Optical Character Recognition, )
Study: PMC10922197
Link: https://pfocr.wikipathways.org/figures/PMC10922197__F9.html
